Organism: Drosophila melanogaster
Source: Alliance of Genome Resources disease annotations
Evidence codes: IEA electronic annotation

Associated genes (1):
- Pten (Phosphatase and tensin homolog): implicated via orthology, IEA based on Pten (Mmu)

Further genes annotated to more specific terms (2):
Akt, Sec23

Disease: Cowden syndrome
A hamartoma syndrome characterized by multiple noncancerous, tumor-like growths (hamartomas) and an increased risk of certain forms of cancer, especially breast, thyroid and endometrium.
Identifier: DOID:6457
Synonyms: CD; cerebellum dysplastic gangliocytoma; cerebellum dysplastic gangliocytomas; Cowden's disease; Cowden's syndrome; Cowden disease
Parent terms: is a hamartoma syndrome
Child terms with annotated genes: Cowden syndrome 1 (1); Cowden syndrome 6 (1); Cowden syndrome 7 (1)
